ABplaapaa
Caenorhabditis elegans, WormBase anatomy annotations

embryonic cell

Identifier: WBbt:0005866
Parent terms: is a embryonic cell

Genes expressed here (8):
- elt-6 (Transcription factor elt-6): WBPaper00004833
- pes-1 (Forkhead box protein pes-1): WBPaper00001926
- ten-1 (EGF-like domain-containing protein;Teneurin-1;Tox-GHH domain-containing protein): WBPaper00025239
- egl-18 (Putative transcription factor egl-18): WBPaper00004833
- cnd-1 (Neurogenic differentiation factor 1): WBPaper00040986; WBPaper00031983
- hlh-2 (Helix-loop-helix protein hlh-2): WBPaper00002826
- nhr-2 (Nuclear hormone receptor family member nhr-2): uncertain, WBPaper00002779
- hcp-3 (Histone H3-like centromeric protein hcp-3): uncertain, WBPaper00005281

Genes expressed here: WBPaper00040986 (30):
- gadr-1 (pseudo)
- myrf-2 (Myelin regulatory factor homolog 2, N-terminal)
- lir-2 (C2H2-type domain-containing protein)
- eor-1 (C2H2-type domain-containing protein;Zinc finger protein)
- F16B12.6 (DUF7747 domain-containing protein)
- hmg-1.2 (High mobility group protein 1.2)
- nfyb-1 (Nuclear transcription factor Y subunit nfyb-1)
- dsl-1 (Delta-like protein dsl-1)
- dpl-1 (Transcription factor dpl-1)
- cdc-5L (Cell division cycle 5-like protein)
- nhr-171 (Nuclear receptor domain-containing protein)
- pbrm-1 (Bromo domain-containing protein;HMG box domain-containing protein)
- swsn-7 (ARID domain-containing protein;SWI/SNF chromatin remodeling complex subunit swsn-7)
- ceh-21 (Homeobox protein ceh-21)
- hlh-3 (Helix-loop-helix protein 3)
- egl-27 (Egg-laying defective protein 27;GATA-type domain-containing protein)
- alr-1 (Homeobox ARX homolog alr-1)
- T22C8.3 (C2H2-type domain-containing protein)
- attf-2 (AT hook Transcription Factor family)
- ceh-41 (Homeobox domain-containing protein)
- R144.3 (C2H2-type domain-containing protein)
- sdz-28 (BTB domain-containing protein)
- fkh-4 (Forkhead box protein fkh-4)
- dhhc-10 (Palmitoyltransferase)
- mnm-2 (Zinc finger protein mnm-2)
- saeg-2 (Suppressor of activated egl-4 protein 2)
- sup-37 (C2H2-type domain-containing protein)
- lin-26 (Transcription factor lin-26)
- sma-9 (Transcription factor sma-9)
- eef-1A.1 (Elongation factor 1-alpha)
